atrial cardiac muscle tissue development
Sus scrofa, Gene Ontology annotations

The process whose specific outcome is the progression of cardiac muscle of the atrium over time, from its formation to the mature structure.

Identifier: GO:0003228
Synonyms: atrial myocardium development
Parent terms: is a cardiac muscle tissue development
Child terms with annotated genes: sinoatrial node development (6); atrial cardiac muscle tissue morphogenesis (3)
Aspect: biological process
Evidence codes: IEA electronic annotation

Genes annotated directly (1):
- EDNRA (endothelin receptor type A): involved in, IEA

Further genes annotated to more specific terms (9):
- BMP10 (bone morphogenetic protein 10)
- ENG (endoglin)
- GATA6 (GATA binding protein 6)
- ISL1 (ISL LIM homeobox 1)
- MESP1 (mesoderm posterior bHLH transcription factor 1)
- PROX1 (prospero homeobox 1)
- SHOX2 (SHOX homeobox 2)
- TBX18 (T-box transcription factor 18)
- TBX5 (T-box transcription factor 5)
